Disease: Senior-Loken syndrome 4
Species: Caenorhabditis elegans
Database: Alliance of Genome Resources disease annotations
Description: A Senior-Loken syndrome characterized by the association of the cystic renal disorder nephronophthisis with early-onset retinitis pigmentosa and that has material basis in homozygous mutation in the NPHP4 gene on chromosome 1p36.
Identifier: DOID:0061278
Synonyms: SLSN4
Parent terms: is a Senior-Loken syndrome; is a retinitis pigmentosa
Evidence codes: IEA electronic annotation

Associated genes (1):
- nphp-4 (uncharacterized protein): implicated via orthology, IEA based on NPHP4 (Hsa)
